# troponin complex

Organism: Danio rerio
Source: Gene Ontology annotations
Aspect: cellular component
Evidence codes: IBA biological aspect of ancestor; IEA electronic annotation

A complex of accessory proteins (typically troponin T, troponin I and troponin C) found associated with actin in muscle thin filaments; involved in calcium regulation of muscle contraction.

Genes annotated directly (4):
- tnnc2.1 (troponin C2, fast skeletal type, tandem duplicate 1): part of, IBA
- tnni1d (troponin I, skeletal, slow d): part of, IEA; IBA
- tnni2a.4 (troponin I type 2a (skeletal, fast), tandem duplicate 4): part of, IEA; IBA
- tnni2b.1 (troponin I type 2b (skeletal, fast), tandem duplicate 1): part of, IEA; IBA

Genes annotated directly: part of, IEA (10):
tnnt3a, tnni2a.1, tnni2a.2, tnnt2e, tnni4b.1, tnni4a, tnnt2b, tnnt3b, tnni1c, tnni1a

Identifier: GO:0005861
Parent terms: is a protein-containing complex; part of striated muscle thin filament
